Set: Blue rubber bleb nevus
Species: Homo sapiens
Database: Enrichr library Rare Diseases AutoRIF ARCHS4 Predictions
Set type: genes associated with a disease
Resource: https://amp.pharm.mssm.edu/geneshot/

Genes (199):
LEP, TPM4, DAG1, UBR4, MAP4, NCKAP1, ACO1, FBLN2, KIRREL1, ADH1B, HNRNPU, CLTC, PTPRM, CRIM1, GALNT2, PXDN, ABL1, PTAR1, ICE1, HECTD1, AFF4, NDST1, SPTBN1, CLIC4, CNOT1,
PTPRG, AP2B1, CRTAP, SKI, DAB2IP, MACF1, EPB41L2, USO1, TNS1, GPAM, PTPN11, BMPR2, PANK3, GANAB, SUPT6H, CANX, IL6ST, KHSRP, DYNC1H1, LRPPRC, TASOR2, GCN1, MYO1B, HTT, FZD4,
MEGF8, EEF2, TRARG1, TNPO1, NID1, XPO1, TNS2, HSPA12B, VCL, DDR2, ATP2C1, MLEC, SACS, CHD4, PRPF8, APP, JCAD, LAMB2, CAVIN1, SERPINH1, CEP192, ANKRD52, CAPRIN1, LRP1, SETD7,
KTN1, ARHGAP35, UBE3C, SIK2, ITGAV, PCOLCE2, CDC42BPB, LAMC1, HDLBP, EIF4G1, SERPINF1, ADIPOQ, FAM120A, ZFP91, GPD1, IPO5, SH3PXD2A, PRRC2A, WNK1, RYK, PKP4, EIF4B, BPNT2, DOCK1, HTRA1,
BOK, MCAM, GPIHBP1, CNOT12, XPOT, UBR5, GTF2IP4, ETF1, DDB1, WWC2, C1S, EHD2, ECM2, LAMB1, IPO7, CD248, CHRDL1, SREBF2, UBA2, NUP205, LARP1, SLK, TRRAP, GTF2I, CIDEC,
ANGPTL2, AQP7, ARHGEF12, STT3B, ZFYVE9, AC255361.1, ADGRA2, ATRN, ARHGEF17, PLIN1, ATN1, ESYT2, CYTH3, TEAD1, UBP1, KDM5C, FAM168B, FERMT2, TRIP12, SEMA3G, PLIN4, STRN, ZC3H7B, EPAS1, SPTAN1,
EXOC6B, GTF3C1, PRKDC, NPR1, TRIO, AOC3, HUWE1, RANBP2, ITGB1, KDM3B, CKAP5, FSTL1, RAD23B, SELENON, GNB1, TJP1, PALM2AKAP2, CTIF, KPNB1, ZNF664, ANO6, NSD1, TOPBP1, CLMP, ADIPOR2,
NFE2L1, ATP2B4, HNRNPUL1, AMOTL1, ZCCHC24, ASCC3, INCENP, MYO1C, BLTP2, LAMA4, PRRC2B, EIF3A, YWHAG, YAP1, USP24, TM9SF3, KIF5B, MPRIP, SEC61A1, SPARC, SASH1, TAOK2, NUP153, COL4A2
